Gene set: Buruli ulcer
Species: Homo sapiens
Database: Enrichr library Rare Diseases AutoRIF ARCHS4 Predictions
Set type: genes associated with a disease
Resource: https://amp.pharm.mssm.edu/geneshot/

Genes (200):
CSF2RB, STK40, TYROBP, PIK3R5, TOM1, ZC3H12A, LCP2, STAT6, CD68, SIGLEC1, ELF4, TGFB1, LAMP1, NCF2, CD14, STX11, PSAP, MOB3C, PACSIN2, MGAT1, MCL1, SPI1, TNFAIP2, SLC2A6, DRAM1,
ADA2, GBP2, LACTB, IL6R, MYO9B, VASP, THEMIS2, TLR8, PTPN1, FOSL2, LILRB3, NINJ1, NPL, IL10RA, TLR4, OGFR, TNIP1, GRINA, RNF19B, BCL3, KCNQ1, FCGRT, ISY1-RAB43, FGR, MPEG1,
RAB7B, GNAI2, TCIRG1, LILRB4, EMILIN2, CREG1, AP5B1, PFKFB3, SLC15A3, SOD2, DENND5A, PTAFR, CCRL2, N4BP1, MMP9, ARHGAP31, ARHGEF11, LILRB1, BCL6, EFHD2, GAA, LAPTM5, NADK, C1QC, LILRA6,
CHMP4B, AOAH, CTSB, ADGRE2, GRN, SRC, TNFRSF14, PTPRJ, TMEM127, ARAP1, MSC, IGF2R, FTL, GMIP, PLEKHO2, ADORA2A, NFKB2, LITAF, TYMP, FMNL1, METRNL, APOBR, PLAUR, VSIG4, NAMPT,
C5AR1, ARRB2, LYN, SPHK1, PPP1R18, CXCL16, IFI30, PIM3, EHBP1L1, RELT, RAPGEF1, UNC93B1, TREM1, FURIN, CASP5, SQOR, RELB, IFNGR2, ARHGEF2, FLVCR2, TICAM1, TRIM25, MMP19, PRKCD, MAPKAPK2,
LILRB2, CEBPB, CTSS, CD4, CSF1R, GRAMD1A, SIGLEC9, IL1RN, HCK, TLR2, CTSZ, PIK3AP1, RNF149, CYTH4, DHX58, PLEKHM2, TRAF1, NFKBIE, ITGAM, C3AR1, PILRA, NFKB1, NUCB1, USP12, RAB35,
GPR132, AQP9, TGOLN2, TMBIM1, CLEC4E, MAP2K3, ACSL1, IER3, IL13RA1, IL1B, FCER1G, EHD1, CYBB, PLEKHO1, SLAMF7, SUSD6, GPR84, SLC43A2, NOD2, SOCS3, CHST11, HK3, ELL, ITGAX, PTPRE,
STAB1, HELZ2, SIRPA, CCR5, ICAM1, GK, IL17RA, ABCD1, OSCAR, CCR1, SECTM1, CD274, CD163, CHST15, AMPD3, TNFRSF1B, PTGS2, MAN2B1, TAP1, SBNO2, TNF, TLN1, IRAK2, BACH1, CXCL3
